Organism: Danio rerio
Source: Gene Ontology annotations
Aspect: cellular component
Evidence codes: IBA biological aspect of ancestor

Genes annotated directly (3):
- col27a1b: part of, IBA
- col28a2a: part of, IBA
- si:dkey-21p1.3 (si:dkey-21p1.3): part of, IBA

GO term: collagen type IX trimer
A collagen heterotrimer containing type IX alpha chains in alpha1(IX)alpha2(IX)alpha3(IX) trimers; type IX collagen triple helices associate to form a structure that links glycosaminoglycans to type II collagen fibrils.
Identifier: GO:0005594
Parent terms: is a FACIT collagen trimer
